positive regulation of macromolecule biosynthetic process (GO:0010557)
Caenorhabditis elegans, WormEnrichr library Coexpression Predicted GO Biological Process 2018

Set type: genes predicted for the term from their co-expression with genes already linked to it

Genes (91):
- acin-1 (SAP domain-containing protein)
- alg-2 (Protein argonaute-1)
- arf-1 (ADP-ribosylation factor 1-like 2)
- arr-1 (Beta-arrestin arr-1)
- atg-16.1 (Autophagic-related protein 16.1)
- bra-1 (MYND-type domain-containing protein)
- C56E6.2 (Ras-related protein Rab-21)
- cdk-4 (Cyclin-dependent kinase 4 homolog)
- cdl-1 (Histone RNA hairpin-binding protein)
- cdt-1 (CDT1 Geminin-binding domain-containing protein)
- cec-4 (Chromo domain-containing protein cec-4)
- ceh-16 (Homeobox protein engrailed-like ceh-16)
- ceh-20 (Homeobox protein ceh-20)
- cfz-2 (Frizzled-2)
- cht-1 (putative endochitinase)
- cst-1 (Serine/threonine-protein kinase cst-1 37kDa subunit)
- dao-5 (Nucleolar protein dao-5)
- dhhc-1 (Palmitoyltransferase)
- dpy-27 (Chromosome condensation protein dpy-27)
- elof-1 (Transcription elongation factor 1 homolog)
- ergi-1 (Endoplasmic reticulum-Golgi intermediate compartment protein 1)
- ergi-3 (Endoplasmic reticulum-Golgi intermediate compartment protein 3)
- F22B5.10 (Calcium load-activated calcium channel homolog)
- F33H2.3 (Acidic leucine-rich nuclear phosphoprotein 32-related protein 1)
- garr-1 (putative H/ACA ribonucleoprotein complex subunit 1-like protein)
- gna-1 (Glucosamine 6-phosphate N-acetyltransferase)
- ham-3 (SWI/SNF chromatin-remodeling accessory subunit 1)
- hcp-6 (Condensin-2 complex subunit hcp-6)
- hda-3 (Histone deacetylase)
- hel-1 (Spliceosome RNA helicase DDX39B homolog)
- his-72 (Histone H3.3 type 2)
- hlh-14 (Helix-loop-helix protein 14)
- hlh-2 (Helix-loop-helix protein hlh-2)
- hmg-1.1 (HMG box domain-containing protein)
- hmg-1.2 (High mobility group protein 1.2)
- hrpa-1 (Heterogeneous nuclear ribonucleoprotein A1)
- hst-6 (Heparan-sulfate 6-O-sulfotransferase)
- ina-1 (Integrin alpha ina-1)
- kal-1 (WAP-type 'four-disulfide core)
- kbp-2 (Mediator of RNA polymerase II transcription subunit 21)
- kin-32 (Inactive tyrosine-protein kinase kin-32)
- kle-2 (Condensin-2 complex subunit kle-2)
- let-418 (Protein let-418)
- lin-53 (putative histone-binding protein lin-53)
- lsm-4 (putative U6 snRNA-associated Sm-like protein LSm4)
- lsy-2 (Zinc finger protein lsy-2)
- mcm-7 (DNA replication licensing factor MCM7)
- mdt-18 (Mediator of RNA polymerase II transcription subunit 18)
- memb-1 (Golgi SNAP receptor complex member 2 homolog memb-1)
- mig-14 (Protein wntless homolog)
- mis-12 (uncharacterized protein)
- mix-1 (Mitotic chromosome and X-chromosome-associated protein mix-1)
- nono-1 (NOPS domain-containing protein;RRM domain-containing protein)
- nrde-3 (Nuclear RNAi defective-3 protein)
- ntl-2.1 (NOT2/NOT3/NOT5 C-terminal domain-containing protein)
- pak-1 (Serine/threonine-protein kinase pak-1)
- pbrm-1 (Bromo domain-containing protein;HMG box domain-containing protein)
- pen-2 (Gamma-secretase subunit pen-2)
- pig-1 (Maternal embryonic leucine zipper kinase)
- pix-1 (SH3 domain-containing protein)
- prp-40 (Pre-mRNA-processing factor 40 homolog B;WW domain-containing protein ZK1098.1)
- R04A9.7 (Non-specific serine/threonine protein kinase)
- rabr-1 (RAB family)
- rsp-2 (putative splicing factor, arginine/serine-rich 2)
- rsp-6 (putative splicing factor, arginine/serine-rich 6)
- rsp-8 (RNA-binding protein;RRM domain-containing protein)
- sdc-1 (C2H2-type domain-containing protein;Zinc finger protein sdc-1)
- sdn-1 (Syndecan;putative syndecan)
- set-1 (Histone-lysine N-methyltransferase set-1;SET domain-containing protein)
- sex-1 (Steroid hormone receptor family member cnr14)
- sms-2 (Phosphatidylcholine:ceramide cholinephosphotransferase 2)
- snfc-5 (SWI/SNF Subunit INI1 DNA binding domain-containing protein)
- snrp-3 (U1 small nuclear ribonucleoprotein C)
- sorf-1 (Suppressor of organelle fusion 1)
- swan-1 (WD_REPEATS_REGION domain-containing protein)
- swsn-2.2 (SWI/SNF chromatin-remodeling accessory subunit 2)
- sys-1 (Beta-catenin homolog sys-1)
- syx-3 (Putative syntaxin-3)
- tipn-1 (Protein TIPIN homolog)
- top-1 (DNA topoisomerase 1)
- tsp-21 (Tetraspanin-21)
- ubc-3 (UBC core domain-containing protein;UBIQUITIN_CONJUGAT_2 domain-containing protein)
- unc-130 (Forkhead box protein unc-130)
- unc-37 (Transcription factor unc-37)
- vab-23 (C4H2-type domain-containing protein)
- wdr-46 (WD repeat-containing protein 46)
- xnp-1 (Transcriptional regulator ATRX homolog)
- Y48A6B.3 (Putative H/ACA ribonucleoprotein complex subunit 2-like protein)
- zen-4 (Kinesin-like protein)
- zipt-3 (Zinc/iron permease)
- ztf-11 (Zinc finger protein ztf-11)
